Organism: Homo sapiens
Source: Alliance of Genome Resources disease annotations
Evidence codes: IAGP association of genotype and phenotype

Associated genes (1):
- MMAB (metabolism of cobalamin associated B): implicated, IAGP

Disease: methylmalonic acidemia cblB type
A methylmalonic acidemia characterized by autosomal recessive inheritance, defects in the synthesis of AdoCbl, vitamin B12 therapy responsiveness and that has material basis in homozygous or compound heterozygous mutation in the MMAB gene on chromosome 12q24.
Identifier: DOID:0060743
Synonyms: cblB methylmalonic acidemia; cobalamin B disease; MACB; methylmalonic aciduria cblB type; methylmalonic aciduria, vitamin B12-responsive, due to defect in synthesis of adenosylcobalamin--cbl B; methylmalonic aciduria, vitamin B12-responsive, due to defect in synthesis of adenosylcobalamin, cblB complementation type
Parent terms: is a methylmalonic acidemia
